primary open angle glaucoma
Xenopus tropicalis, Alliance of Genome Resources disease annotations

An open-angle glaucoma that is characterized by the absence of any apparent obstruction of aqueous outflow through the trabecular meshwork with gonioscopy, but often with elevated intraocular pressure.

Identifier: DOID:1070
Synonyms: chronic simple glaucoma; POAG
Parent terms: is a open-angle glaucoma
Child terms with annotated genes: juvenile glaucoma (2)
Evidence codes: IEA electronic annotation

Associated genes (35):
- acvr1 (activin A receptor type 1): implicated via orthology, IEA based on ACVR1 (Hsa)
- adipoq (adiponectin, C1Q and collagen domain containing): implicated via orthology, IEA based on ADIPOQ (Hsa)
- adrb2 (adrenoceptor beta 2): implicated via orthology, IEA based on ADRB2 (Hsa)
- apoe (apolipoprotein E): implicated via orthology, IEA based on APOE (Hsa)
- asb10 (ankyrin repeat and SOCS box containing 10): implicated via orthology, IEA based on ASB10 (Hsa)
- bdnf (brain-derived neurotrophic factor): marker via orthology, IEA based on BDNF (Hsa)
- cav1 (caveolin 1): implicated via orthology, IEA based on CAV1 (Hsa)
- cav2 (caveolin 2): implicated via orthology, IEA based on CAV2 (Hsa)
- cdkn1a (cyclin-dependent kinase inhibitor 1A): implicated via orthology, IEA based on CDKN1A (Hsa)
- col6a3 (collagen type VI alpha 3 chain): implicated via orthology, IEA based on COL6A3 (Hsa)
- cyp1b1 (cytochrome P450 family 1 subfamily B member 1): implicated via orthology, IEA based on CYP1B1 (Hsa)
- edn1 (endothelin 1): marker via orthology, IEA based on EDN1 (Hsa)
- efemp1 (EGF containing fibulin extracellular matrix protein 1): implicated via orthology, IEA based on EFEMP1 (Hsa)
- eln1 (tropoelastin 1): marker via orthology, IEA based on ELN (Hsa)
- esr2 (estrogen receptor 2): implicated via orthology, IEA based on ESR2 (Hsa)
- gstm1 (glutathione S-transferase mu 1): implicated via orthology, IEA based on GSTM1 (Hsa)
- gstt1 (glutathione S-transferase theta 1): implicated via orthology, IEA based on GSTT1 (Hsa)
- gucy1a1 (guanylate cyclase 1 soluble subunit alpha 1): implicated via orthology, IEA based on Gucy1a1 (Mmu)
- loxl1 (lysyl oxidase like 1): implicated via orthology, IEA based on LOXL1 (Hsa)
- mbl2 (mannose binding lectin 2): marker via orthology, IEA based on MBL2 (Hsa)
- mmp1 (matrix metallopeptidase 1): implicated via orthology, IEA based on MMP1 (Hsa)
- mmp9.2 (matrix metallopeptidase 9 gene 2): implicated via orthology, IEA based on MMP9 (Hsa)
- myoc (myocilin, trabecular meshwork inducible glucocorticoid response): implicated via orthology, IEA based on MYOC (Hsa)
- nos3 (nitric oxide synthase 3): implicated via orthology, IEA based on NOS3 (Hsa)
- ntf4 (neurotrophin 4): implicated via orthology, IEA based on NTF4 (Hsa)
- ntm (neurotrimin): implicated via orthology, IEA based on NTM (Hsa)
- ogg1 (8-oxoguanine DNA glycosylase): implicated via orthology, IEA based on OGG1 (Hsa)
- opa1 (optic atrophy 1 (autosomal dominant)): implicated via orthology, IEA based on OPA1 (Hsa)
- optn (optineurin): implicated via orthology, IEA based on OPTN (Hsa)
- pon2 (paraoxonase 2): implicated via orthology, IEA based on PON1 (Hsa)
- sod2 (superoxide dismutase 2): implicated via orthology, IEA based on SOD2 (Hsa)
- thbs1 (thrombospondin 1): implicated via orthology, IEA based on THBS1 (Hsa)
- tnf (tumor necrosis factor): implicated via orthology, IEA based on TNF (Hsa)
- tp53 (tumor protein p53): implicated via orthology, IEA based on TP53 (Hsa)
- wdr36 (WD repeat domain 36): implicated via orthology, IEA based on WDR36 (Hsa)

Further genes annotated to more specific terms (1):
- pax6 (paired box 6)
